GNAQ (Homo sapiens): relations recorded in curated interaction databases

GNAQ interacts with ABCE1 (BioGRID) [PMID 25659154]; ADGRF1 (IntAct) [PMID 34110646]; ADHFE1 (IntAct/BioGRID) [PMID 21988832]; ADRA1B (HPRD) [PMID 9481484]; AGPAT3 (BioGRID) [PMID 33961781]; AGTR1 (IntAct) [PMID 17498700]; AHCY (IntAct) [PMID 28877994]; AIP (BioGRID) [PMID 19390533]; AKAP13 (BioGRID/HPRD) [PMID 11278452]; ANLN (BioGRID) [PMID 33961781]; ARF6 (BioGRID) [PMID 16650966]; ARHGEF1 (BioGRID) [PMID 12016230]; ARHGEF11 (BioGRID) [PMID 12016230]; ARHGEF12 (BioGRID) [PMID 12016230]; ARRB1 (IntAct) [PMID 23353685]; ATG3 (IntAct/BioGRID) [PMID 28514442, 33961781]; ATP4A (BioGRID) [PMID 17255364]; BDKRB1 (HPRD) [PMID 12130679]; BTK (BioGRID/HPRD) [PMID 9770463]; C1QL4 (IntAct/BioGRID) [PMID 28514442]; CCNL2 (IntAct/BioGRID) [PMID 26186194, 28514442]; CCR1 (BioGRID) [PMID 26186194]; CCR5 (HPRD) [PMID 15251452]; CD47 (BioGRID) [PMID 21125662]; CD81 (IntAct) [PMID 32900848].
GNAQ interacts with CDK19 (BioGRID) [PMID 22939629]; CERS2 (BioGRID) [PMID 33961781]; CFTR (IntAct) [PMID 36012204]; CHRM3 (HPRD) [PMID 7629074]; CIMAP3 (IntAct/BioGRID) [PMID 26186194, 28514442]; CKS1B (BioGRID) [PMID 33961781]; CMIP (BioGRID) [PMID 33961781]; CRHR1 (BioGRID/HPRD) [PMID 10598591]; CTTN (IntAct) [PMID 28877994]; CXCR5 (IntAct) [PMID 15251452]; CYTH1 (BioGRID) [PMID 17846866]; CYTH2 (BioGRID) [PMID 16650966]; CYTH3 (BioGRID) [PMID 17846866]; DGUOK (IntAct/BioGRID) [PMID 26186194, 28514442]; DNAAF2 (IntAct/BioGRID) [PMID 26186194, 28514442]; DUSP22 (IntAct/BioGRID) [PMID 28514442, 33961781]; ESR2 (BioGRID) [PMID 29509190]; EXOC6 (IntAct/BioGRID) [PMID 28514442]; EYA4 (BioGRID) [PMID 17498700]; F2R (BioGRID) [PMID 8982657]; FFAR1 (HPRD) [PMID 12629551]; FFAR2 (HPRD) [PMID 12711604]; FGB (IntAct/BioGRID) [PMID 28514442]; FLOT2 (IntAct) [PMID 22056876]; FYTTD1 (IntAct/BioGRID) [PMID 26186194, 28514442].
GNAQ interacts with GALR2 (HPRD) [PMID 9685625]; GJB7 (IntAct/BioGRID) [PMID 28514442, 33961781]; GNA11 (HPRD) [PMID 8552586]; GNA12 (HPRD) [PMID 8552586]; GNA13 (HPRD) [PMID 8552586]; GNAI1 (HPRD) [PMID 8552586]; GNAI2 (HPRD) [PMID 8552586]; GNAI3 (HPRD) [PMID 8552586, 11961076]; GNAO1 (HPRD) [PMID 8552586]; GNAS (BioGRID/HPRD) [PMID 8552586, 22939629]; GNB1 (BioGRID) [PMID 26344197, 33961781, 35271311]; GNB2 (BioGRID) [PMID 26344197]; GNB3 (BioGRID) [PMID 22940628]; GNB4 (BioGRID) [PMID 26344197]; GNG10 (BioGRID) [PMID 33961781]; GNG12 (BioGRID) [PMID 33961781]; GNG2 (BioGRID) [PMID 33961781]; GNG3 (IntAct/BioGRID) [PMID 28514442, 33961781]; GNG4 (IntAct/BioGRID) [PMID 28514442, 33961781]; GNG5 (BioGRID) [PMID 33961781]; GNG8 (BioGRID) [PMID 33961781]; GNGT1 (BioGRID) [PMID 33961781]; GPM6A (BioGRID) [PMID 33961781]; GRK2 (BioGRID/HPRD) [PMID 10567430, 10727532, 12885252, 21940795]; GRM2 (HPRD) [PMID 8863838].
GNAQ interacts with GRM4 (HPRD) [PMID 8863838]; GRM7 (BioGRID/HPRD) [PMID 10550060]; HAX1 (BioGRID) [PMID 26186194]; HDAC6 (BioGRID) [PMID 35676659]; HOXB5 (IntAct/BioGRID) [PMID 26186194, 28514442]; HRAS (BioGRID) [PMID 30639242]; HTR2A (HPRD) [PMID 11916537]; HTR2B (HPRD) [PMID 11916537]; HTR2C (HPRD) [PMID 11916537]; HTR6 (HPRD) [PMID 12650852]; IGF1R (IntAct) [PMID 31585087]; IQSEC1 (IntAct/BioGRID) [PMID 17846866, 27265506]; ISG20 (IntAct/BioGRID) [PMID 28514442]; KDR (HPRD) [PMID 12670961]; KIF20A (BioGRID) [PMID 31586073]; KIFAP3 (IntAct/BioGRID) [PMID 28514442]; KISS1R (IntAct) [PMID 18772143]; LHFPL5 (BioGRID) [PMID 33961781]; LUM (IntAct/BioGRID) [PMID 21988832]; MAPT (IntAct) [PMID 35063084]; MED21 (IntAct/BioGRID) [PMID 28514442]; MRGPRX1 (BioGRID) [PMID 15782186]; NAPA (IntAct) [PMID 28877994]; NAPG (IntAct) [PMID 28877994]; NHERF1 (HPRD) [PMID 12193606].
GNAQ interacts with NRP1 (BioGRID) [PMID 34709727]; NT5C3A (IntAct/BioGRID) [PMID 21988832]; NUFIP1 (IntAct/BioGRID) [PMID 26186194, 28514442]; P2RY13 (HPRD) [PMID 11961076]; P2RY8 (IntAct/BioGRID) [PMID 26186194, 28514442]; PARP2 (IntAct) [PMID 21812934]; PCDHGC3 (IntAct/BioGRID) [PMID 28514442]; PECAM1 (IntAct) [PMID 24497640]; PHGDH (IntAct) [PMID 28877994]; PIK3CA (BioGRID/HPRD) [PMID 12704201]; PIK3R1 (BioGRID) [PMID 12704201]; PLCB1 (BioGRID/HPRD) [PMID 11753430, 12193606, 16754659]; PLCB2 (BioGRID/HPRD) [PMID 11753430, 21940795]; PLEKHA7 (IntAct) [PMID 28877994]; PPT1 (IntAct/BioGRID) [PMID 21988832]; PRKCD (IntAct) [PMID 22056876]; PSD (BioGRID) [PMID 17846866]; PTGIR (BioGRID/HPRD) [PMID 10446129, 11895442]; RARA (IntAct) [PMID 22056876]; RGS13 (HPRD) [PMID 11875076]; RGS16 (BioGRID/HPRD) [PMID 14634662]; RGS18 (BioGRID/HPRD) [PMID 11955952]; RGS2 (BioGRID/HPRD) [PMID 9405622, 12885252]; RGS4 (BioGRID/HPRD) [PMID 9660808, 10727532, 14634662]; RGS5 (BioGRID/HPRD) [PMID 11253162].
GNAQ interacts with RGS7 (BioGRID/HPRD) [PMID 12670932]; RIC8A (BioGRID/HPRD) [PMID 12509430, 12652642, 16629901, 33961781]; RIC8B (BioGRID/HPRD) [PMID 12652642]; RNF111 (IntAct/BioGRID) [PMID 28514442]; ROCK2 (IntAct) [PMID 22056876]; RPN1 (IntAct) [PMID 28877994]; RPRD1B (IntAct) [PMID 28877994]; RPSA (IntAct) [PMID 28877994]; RRBP1 (IntAct) [PMID 28877994]; RSPRY1 (IntAct) [PMID 28877994]; S1PR1 (IntAct/BioGRID) [PMID 28514442]; S1PR2 (IntAct/BioGRID/HPRD) [PMID 10488065, 28514442]; S1PR3 (HPRD) [PMID 10488065]; SAFB (IntAct) [PMID 28877994]; SDC4 (IntAct) [PMID 28877994]; SEC13 (IntAct) [PMID 28877994]; SEC23A (IntAct) [PMID 28877994]; SEC23B (IntAct) [PMID 28877994]; SEC24C (IntAct) [PMID 28877994]; SEH1L (IntAct) [PMID 28877994]; SEMA7A (IntAct) [PMID 28877994]; SEPHS1 (IntAct) [PMID 28877994]; SEPTIN2 (IntAct) [PMID 28877994]; SEPTIN7 (IntAct) [PMID 28877994]; SERPINH1 (IntAct) [PMID 28877994].
GNAQ interacts with SET (IntAct) [PMID 28877994]; SETD1A (IntAct) [PMID 28877994]; SF1 (IntAct) [PMID 28877994]; SFPQ (IntAct) [PMID 28877994]; SGF29 (IntAct) [PMID 28877994]; SGTA (IntAct) [PMID 28877994]; SH3GL1 (IntAct) [PMID 28877994]; SH3KBP1 (IntAct) [PMID 28877994]; SHKBP1 (IntAct) [PMID 28877994]; SIPA1L3 (IntAct) [PMID 28877994]; SLBP (IntAct) [PMID 28877994]; SLC16A14 (IntAct/BioGRID) [PMID 26186194, 28514442]; SLC25A41 (IntAct/BioGRID) [PMID 26186194, 28514442]; SMN1 (IntAct) [PMID 28877994]; SMN2 (IntAct) [PMID 28877994]; SMTN (IntAct) [PMID 28877994]; SNRNP70 (IntAct) [PMID 28877994]; SNW1 (IntAct) [PMID 28877994]; SNX9 (IntAct) [PMID 28877994]; SORBS1 (IntAct) [PMID 28877994]; SORBS2 (IntAct) [PMID 28877994]; SOST (BioGRID) [PMID 22206666]; SPINT1 (IntAct) [PMID 28877994]; SPRED2 (IntAct/BioGRID) [PMID 28514442]; SPTAN1 (IntAct) [PMID 28877994].
GNAQ interacts with SPTBN1 (IntAct) [PMID 28877994]; SQSTM1 (IntAct) [PMID 28877994]; SRC (IntAct) [PMID 28877994]; SRRM2 (IntAct) [PMID 28877994]; SRRT (IntAct) [PMID 28877994]; SSR1 (IntAct) [PMID 28877994]; STAM2 (IntAct) [PMID 31585087]; STOML2 (IntAct) [PMID 28877994]; STON2 (IntAct) [PMID 28877994]; TACC3 (BioGRID) [PMID 33961781]; TAS2R7 (IntAct/BioGRID) [PMID 26186194, 28514442]; TBXA2R (BioGRID/HPRD) [PMID 9152406, 10318854, 12399457, 12726995, 15134434, 15782186 and 3 more]; TIGD5 (IntAct/BioGRID) [PMID 28514442]; TMEM185A (IntAct/BioGRID) [PMID 26186194, 28514442]; TRIM25 (BioGRID) [PMID 29117863]; TRIM67 (BioGRID) [PMID 36215168]; TSHR (HPRD) [PMID 8188646, 8552586, 9099903, 17891229]; TTC1 (BIND/BioGRID/HPRD) [PMID 12748287]; TUB (HPRD) [PMID 11375483]; UBQLN2 (BioGRID) [PMID 30442662]; VIPR1 (BioGRID/HPRD) [PMID 11812005]; WDR36 (BioGRID) [PMID 21940795]; ZDHHC23 (BioGRID) [PMID 33961781]; ZNF843 (IntAct/BioGRID) [PMID 28514442].
GNAQ is in a complex with ADGRG1 (CORUM) [PMID 15004227]; ARHGEF25 (CORUM) [PMID 18096806]; CD81 (CORUM) [PMID 15004227]; GNA11 (CORUM) [PMID 15004227]; GNB1 (CORUM) [PMID 15004227]; RHOA (CORUM) [PMID 18096806].